Organism: Bos taurus
Source: Gene Ontology annotations
Aspect: cellular component
Evidence codes: ISS sequence or structural similarity

Genes annotated directly (1):
- MAPRE1 (microtubule associated protein RP/EB family member 1): located in, ISS

GO term: cortical microtubule cytoskeleton
The portion of the microtubule cytoskeleton that lies just beneath the plasma membrane.
Identifier: GO:0030981
Parent terms: is a cortical cytoskeleton; part of microtubule cytoskeleton
